GO term: Kit signaling pathway
Species: Canis lupus familiaris
Database: Gene Ontology annotations
Description: The series of molecular signals initiated by the binding of stem cell factor to the tyrosine kinase receptor KIT on the surface of a target cell, and ending with regulation of a downstream cellular process, e.g. transcription. Stem cell factor (KIT ligand) binding to the receptor Kit mediates receptor dimerization, activation of its intrinsic tyrosine kinase activity and autophosphorylation. The activated receptor then phosphorylates various substrates, thereby activating distinct signaling cascades within the cell that trigger a change in state or activity of the cell.
Identifier: GO:0038109
Synonyms: Kit signalling pathway; SCF signaling pathway; stem cell factor receptor signaling pathway; stem cell factor signaling pathway
Parent terms: is a cell surface receptor protein tyrosine kinase signaling pathway; is a cytokine-mediated signaling pathway; part of cellular response to stem cell factor stimulus
Aspect: biological process
Evidence codes: IBA biological aspect of ancestor; IEA electronic annotation; ISS sequence or structural similarity

Genes annotated directly (2):
- FER (FER tyrosine kinase): involved in, IEA
- KIT (KIT proto-oncogene, receptor tyrosine kinase): involved in, IEA; ISS; IBA
